# RBPJ (recombination signal binding protein for immunoglobulin kappa J region)

Organism: Homo sapiens
Source: ChEA3 tissue library, pancreas
Content: genes co-expressed with the factor in samples of this tissue

Co-expressed genes (300):
ARIH1, ADNP, CDC42SE1, GRM3, DCUN1D3, USP44, RP11-883G10.1, LMO3, RP11-472B18.1, PDGFA, RP11-703I16.3, GPR85, OTUD4P1, MYOG, CYCSP35, GNAQP1, RP11-638L3.4, RP3-455H14.1, RP11-480O10.2, HS3ST3B1, ZNF736P11Y, PPP1R12BP1, BRD7P1, RP13-383K5.4, RP11-159K7.1,
CDY7P, UBE2HP1, CTD-2062F14.2, HMGN1P14, VN1R8P, RP5-964H19.2, MARVELD2, HTATSF1P1, SEC63P2, RPS5P7, GBP1P1, AK6P2, CT55, RP11-307L3.2, MTATP8P2, RP11-329N22.2, RP11-350G24.2, MTHFD2P1, FGF8, CTD-2299E8.1, RP11-382J24.2, PSMC1P3, RP11-628J14.1, LARP1BP1, PRAMEF17,
RPS3AP46, RP6-159A1.2, RP11-266E8.2, RP11-548N1.1, RP5-928E24.4, ERBB4, RP11-43P5.1, AC004386.4, RP11-420K14.1, AC091493.1, PPM1N, ZNF66, RPL7AP69, EMX2, OR7E55P, SDAD1P2, RP11-1217F2.22, SLC25A48, DNAJB5P1, KRTAP5-4, GCM1, AC025263.3, RP11-534I8.1, CCNDBP1, SERAC1,
OPRK1, AC008686.1, FARSBP1, RP11-532L16.1, CELF5, CTD-3233P19.8, EFR3B, OR2H2, WIF1, RP11-113I24.1, RPGRIP1, RP11-66N5.2, RPL22P18, CRB1, RP11-531F16.3, SCUBE1, OR8B5P, CTAGE12P, MTND4P13, RP11-104C4.6, UBTFL9, OR7E35P, VEZF1P1, NDUFB4P2, ZNF72BP,
AC090453.1, PPP1R2B, RP11-93O17.2, OR7E21P, CD3G, OR7E148P, DASS-23B5.1, RP11-364M6.1, RP11-792A8.3, SLC35G3, TSPY5P, IMPDH1P6, SPATA6, CTD-2538A21.1, KLLN, ABC7-42418200C9.1, MSX1, RP11-309P22.1, RP3-341D10.1, RPS20P35, UBE2NL, ERHP1, MARK2P8, RPS2P45, ZNF284,
HNRNPA1P47, MTND1P14, RP11-342F17.2, MTND2P40, SDHCP4, CD47, TTC39C, LYPD4, FAM76A, BCDIN3D, IFNL3P1, RHD, CDKL1, RPL23AP19, ZNF254, AC073264.10, CMB9-14B22.1, YWHAQP7, RP11-503N18.5, EYA1, ZNF92P2, RP4-775C13.1, MTND5P21, NIFKP4, FUCA1P1,
BAG4, TPT1P12, AC017078.1, ZNF723, NPM1P11, PCNX2, UBTFL11, TEX56P, ADRB1, AC010733.5, RAD51AP1P1, PPIL6, CFAP53, SHLD2P2, TPT1P11, SYCP3, SULT1A1, KXD1, SLC13A1, ZNF285, USF1, TBR1, RPL6P21, CSRP3, RP11-347H15.2,
TUBB4BP7, RP1-292B18.1, NPM1P14, AKAP17BP, RP4-673D20.6, CIBAR1P1, RP11-354K4.1, AC004938.5, RP11-451G4.2, ALG14, FAM110D, ELAVL3, DDX6P2, RP11-494M8.1, OFD1P17, KB-1980E6.2, RHOXF2B, SPMIP2, ENO4, ZNF93, AC073055.2, GTF2IRD2P1, RP11-473P24.2, RNASEH2B, MYADML,
RPL7P36, FGF18, CCNL2P1, HMGB3P5, SVIL2P, RPS3AP5, HNRNPA1P28, MYO3B, ZNF688, RP11-21G15.1, NT5C3AP1, RP5-994D16.11, SERBP1P1, WNT3, RPS6P21, STAR, RP11-349N19.2, RPL4P1, SRGAP2B, INTS6, BROX, RP11-474L11.5, GDPGP1, EDA, SHCBP1L,
MS4A10, SDC3, CNR2, PGBD4, EIF2S2P5, SENP2, CSF2RA, RPL7AP64, SALL3, ZNF849P, RP11-608O8.2, YWHAZP3, DLX6, SLC60A2P1, TMEM239, RP11-179A10.2, AICDA, KLHL34, CTD-2561J22.2, GSTA9P, NDUFAF4P2, ZNF733P, MIR9-1HG, RP4-791C19.1, ZNF519P3,
IL5RA, LILRA5, CCT8P1, NAP1L1P2, ZNF578, FMR1, RP11-383G6.4, RP11-163G10.2, RP11-129B9.1, RP1-34L19.1, AC015688.3, TPM4P1, ST13P3, PGK1P2, PMS2P5, HNRNPA1P23, TOX4, NKX3-1, CACNG2, CNDP1, AC019097.7, SCRG1, SCYL3, ZNF300P1, EEF1GP3,
RP11-123C21.2, RP11-613H2.2, SLC26A4, LRRC37A, MPZL3, RP11-466F5.9, RP11-114M5.1, AC108039.1, RP11-694O4.1, RP6-191P20.3, PPARA, CNKSR2, RP11-359H18.2, ZNF680P1, ZNF876P, ATP8A2P2, GPATCH2, RAD52, AC013470.6, NMD3P1, BNIP3P8, EEF1A1P31, MTND5P29, RP11-516A11.1, ZNF736P1Y
